Pathway: procainamide pharmacodynamics pathway
Species: Homo sapiens
Database: Rat Genome Database Pathway Ontology annotations
Description: The pathway of procainamide-target interaction and of the biochemical or physiological responses to drug. The drug is a class Ia antiarrhythmic drug that can also elicit serious cytotoxic effects.  Genetic variations can cause differences in the response of the organism to the drug.
Identifier: PW:0001860
Parent terms: is a procainamide drug pathway
Evidence codes: EXP inferred from experiment

Genes annotated directly: EXP from SMPDB (60):
- ABCC8 (ATP binding cassette subfamily C member 8)
- ABCC9 (ATP binding cassette subfamily C member 9)
- ADRB1 (adrenoceptor beta 1)
- AGTR1 (angiotensin II receptor type 1)
- ALG10B (ALG10 alpha-1,2-glucosyltransferase B)
- ATP1A1 (ATPase Na+/K+ transporting subunit alpha 1)
- ATP1A2 (ATPase Na+/K+ transporting subunit alpha 2)
- ATP1A3 (ATPase Na+/K+ transporting subunit alpha 3)
- ATP1A4 (ATPase Na+/K+ transporting subunit alpha 4)
- ATP1B1 (ATPase Na+/K+ transporting subunit beta 1)
- ATP1B2 (ATPase Na+/K+ transporting subunit beta 2)
- ATP1B3 (ATPase Na+/K+ transporting subunit beta 3)
- ATP1B4 (ATPase Na+/K+ transporting family member beta 4)
- ATP2A2 (ATPase sarcoplasmic/endoplasmic reticulum Ca2+ transporting 2)
- CACNA1C (calcium voltage-gated channel subunit alpha1 C)
- CACNA1G (calcium voltage-gated channel subunit alpha1 G)
- CACNA1H (calcium voltage-gated channel subunit alpha1 H)
- CACNA2D2 (calcium voltage-gated channel auxiliary subunit alpha2delta 2)
- CACNB1 (calcium voltage-gated channel auxiliary subunit beta 1)
- CALM1 (calmodulin 1)
- CHRM2 (cholinergic receptor muscarinic 2)
- DLG1 (discs large MAGUK scaffold protein 1)
- FXYD2 (FXYD domain containing ion transport regulator 2)
- HCN4 (hyperpolarization activated cyclic nucleotide gated potassium channel 4)
- ITPR1 (inositol 1,4,5-trisphosphate receptor type 1)
- KCNA5 (potassium voltage-gated channel subfamily A member 5)
- KCND3 (potassium voltage-gated channel subfamily D member 3)
- KCNE1 (potassium voltage-gated channel subfamily E regulatory subunit 1)
- KCNE2 (potassium voltage-gated channel subfamily E regulatory subunit 2)
- KCNH2 (potassium voltage-gated channel subfamily H member 2)
- KCNIP2 (potassium voltage-gated channel interacting protein 2)
- KCNJ11 (potassium inwardly rectifying channel subfamily J member 11)
- KCNJ2 (potassium inwardly rectifying channel subfamily J member 2)
- KCNJ3 (potassium inwardly rectifying channel subfamily J member 3)
- KCNJ4 (potassium inwardly rectifying channel subfamily J member 4)
- KCNJ5 (potassium inwardly rectifying channel subfamily J member 5)
- KCNJ8 (potassium inwardly rectifying channel subfamily J member 8)
- KCNK1 (potassium two pore domain channel subfamily K member 1)
- KCNQ1 (potassium voltage-gated channel subfamily Q member 1)
- MYLK (myosin light chain kinase)
- PLCB1 (phospholipase C beta 1)
- PLN (phospholamban)
- PRKACA (protein kinase cAMP-activated catalytic subunit alpha)
- PRKAR1A (protein kinase cAMP-dependent type I regulatory subunit alpha)
- RYR2 (ryanodine receptor 2)
- SCN5A (sodium voltage-gated channel alpha subunit 5)
- SLC8A1 (solute carrier family 8 member A1)
- SNTA1 (syntrophin alpha 1)
- SNTB1 (syntrophin beta 1)
- SNTB2 (syntrophin beta 2)
- TNNC1 (troponin C1, slow skeletal and cardiac type)
- TNNC2 (troponin C2, fast skeletal type)
- TNNI1 (troponin I1, slow skeletal type)
- TNNI2 (troponin I2, fast skeletal type)
- TNNI3 (troponin I3, cardiac type)
- TNNT1 (troponin T1, slow skeletal type)
- TNNT2 (troponin T2, cardiac type)
- TNNT3 (troponin T3, fast skeletal type)
- TPM1 (tropomyosin 1)
- TPM2 (tropomyosin 2)
